Synaptic term: integral component of presynaptic endosome membrane
Species: Homo sapiens
Database: SynGO
GO term: GO:0099067

Annotated genes (1):
- VAMP4 (vesicle associated membrane protein 4): PMID 22406549 (intacttissue, em, confocal, antibody)
